# N-oleoyldopamine

Organism: Homo sapiens
Source: Probes & Drugs

Targets (30):
- MTOR (mechanistic target of rapamycin kinase): cellular pActivity 5.36
- NPSR1 (neuropeptide S receptor 1): biochemical pActivity 5.8
- HIF1A (hypoxia inducible factor 1 subunit alpha): biochemical pActivity 4.5
- THPO (thrombopoietin): biochemical pActivity 6.3
- CYP2C9 (cytochrome P450 family 2 subfamily C member 9): biochemical pActivity 5.8
- FTL (ferritin light chain): biochemical pActivity 4.55
- POLB (DNA polymerase beta): biochemical pActivity 4.6
- MAPT (microtubule associated protein tau): biochemical pActivity 4.92
- RORC (RAR related orphan receptor C): biochemical pActivity 4.8
- SIRT5 (sirtuin 5): biochemical pActivity 4.74
- USP2 (ubiquitin specific peptidase 2): biochemical pActivity 4.7
- ALOX15 (arachidonate 15-lipoxygenase): biochemical pActivity 5.4
- LMNA (lamin A/C): biochemical pActivity 5.12
- BLM (BLM RecQ like helicase): biochemical pActivity 4.7
- GPR119 (G protein-coupled receptor 119): agonist; biochemical pActivity 5.5
- MAPK1 (mitogen-activated protein kinase 1): biochemical pActivity 5.0
- CYP2C19 (cytochrome P450 family 2 subfamily C member 19): biochemical pActivity 4.9
- LEF: inhibitor; biochemical pActivity 4.9
- TP53 (tumor protein p53): biochemical pActivity 4.9
- CYP3A4 (cytochrome P450 family 3 subfamily A member 4): biochemical pActivity 5.5
- NFKB1 (nuclear factor kappa B subunit 1): biochemical pActivity 4.7
- NFO: biochemical pActivity 4.45
- IDE (insulin degrading enzyme): cellular pActivity 5.05
- GMNN (geminin DNA replication inhibitor): biochemical pActivity 5.4
- KDM4E (lysine demethylase 4E): biochemical pActivity 4.7
- HPGD (15-hydroxyprostaglandin dehydrogenase): biochemical pActivity 4.45
- AMPC: biochemical pActivity 5.5
- PMP22 (peripheral myelin protein 22): biochemical pActivity 4.77
- CYP1A2 (cytochrome P450 family 1 subfamily A member 2): biochemical pActivity 4.7
- HSD17B10 (hydroxysteroid 17-beta dehydrogenase 10): biochemical pActivity 4.7
